# MYCBP

Organism: Homo sapiens
Source: Harmonizome dataset Pathway Commons Protein-Protein Interactions
Set type: interacting protein
Association: protein-protein associations from low-throughput or high-throughput protein-protein interaction data
Measurement: association by data aggregation

MYC binding protein. The protein encoded by this gene binds to the N-terminus of the oncogenic protein C-MYC, enhancing the ability of C-MYC to activate E box-dependent transcription. The encoded protein is normally found in the cytoplasm, but it translocates to the nucleus during S phase of the cell cycle and associates with C-MYC. This protein may be involved in spermatogenesis. This gene can be silenced by microRNA-22. Two transcript variants, one protein-coding and the other probably not protein-coding, have been found for this gene. [provided by RefSeq, Nov 2011] (NCBI Entrez Gene Database, 26292)

Genes (251):
ACTB, ACTR1A, AGER, AGK, AGO2, AGO3, AGO4, AKAP1, AKAP14, ARAP1, ARF4, ARFGEF1, ARFGEF2, ARHGAP12, ARHGAP20, ARHGEF40, ASAP1, ASAP2, ATP1A3, ATP5F1C, ATP5ME, BAG5, BCR, C1QBP, CBL,
CBLB, CCT5, CD2AP, CD40, CDIPT, CFAP91, CFL1, CLNS1A, COPS6, COXFA4, CPNE1, CPNE2, CPNE4, CSK, CSRP1, CTTN, DBT, DEPP1, DHCR7, DIAPH1, DICER1, DISP3, DNAJA1, DNAJA2, DNAJB1,
DNAJB11, DNM1, DNM2, DNM3, DOCK4, DOCK5, DPP7, DSG1, EEF1A1, EEF1G, EGFR, EIF4B, ELMO2, EMD, EPS15L1, ERRFI1, FAU, FGD6, FLNC, FRS2, FXR2, GAB1, GAB2, GALK1, GAREM1,
GAREM2, GCN1, GDF9, GIT1, GLA, GPHN, GRB2, H2AC4, HACD3, HGS, HNF4A, HNRNPC, HNRNPF, HRNR, HSP90AA1, HSP90AB1, HSPA1B, HSPA5, HSPA8, HSPA9, HSPD1, HUNK, IGF2BP1, INPPL1, IPO4,
IPO8, IPO9, IRS1, IRS2, IRS4, JAK1, KHDRBS1, KIRREL1, KNSTRN, KRT31, KRT33B, KRT36, KRT8, KRT85, LRRC4, MAP4K3, MAP4K5, MAPK1, MAPK15, MAPK3, MAPK6, MAPK7, MAPK8, MAX, MOG,
MYC, MYCBPAP, NCKAP1, NISCH, NMD3, NPEPPS, NPM1, NRF1, OAT, ODR4, OTOP2, OTUD4, OXA1L, PABPC1, PABPC4, PAN2, PGAM5, PIK3AP1, PIK3C2B, PIK3CA, PIK3CB, PIK3R1, PIK3R2, PIK3R3, PINX1,
PLCG1, PPM1B, PPP1CA, PPP1CC, PPP5C, PRDX1, PRMT5, PSMD3, PSTPIP2, PTGES3, PTN, PTPN11, PTPN12, PTPN18, PTPRJ, PTS, QPCTL, RADIL, RBBP6, RBM10, REPIN1, RPL11, RPL12, RPL23, RPL24,
RPL27, RPL27A, RPL35, RPL38, RPL8, RPS10P5, RPS12, RPS18, RPS20, RPS25, RPS26, RPS27, RPS3A, RPS5, RPS9, RUVBL1, RUVBL2, SH2D5, SH3PXD2A, SH3PXD2B, SHC1, SIRPA, SLAIN2, SLC25A1, SLC25A10,
SLC25A13, SLC25A22, SLC25A3, SLC25A5, SLC25A6, SLC7A9, SNRPD2, SNX18, SOS1, SOS2, SPAG5, SPINDOC, SSBP1, SSR4, SSRP1, STAMBP, SUCLA2, SYNJ1, TAB1, TAF1, TARBP2, TEC, TMBIM4, TMEM33, TNRC6A,
TNRC6B, TRIM21, TSG101, TTYH2, TUBA1A, TUBB, TUBB4B, TUFM, UBC, VAV3, VHL, WASL, WDR44, WDR6, WDR77, WIPF1, WIPF2, WIPF3, YBX1, YWHAB, YWHAE, YWHAG, YWHAH, YWHAQ, YWHAZ,
ZZEF1

Link: http://www.ncbi.nlm.nih.gov/gene/26292
